# PMC9814437-12953 2022 201 MOESM1 ESM.xlsx-AC KDvsAC KD C-Gene Name AR

Organism: Homo sapiens
Source: Enrichr library Rummagene transcription factors
Set type: gene sets mined from supplementary tables of open-access papers
Resource: https://rummagene.com/

Genes (128):
- AACS (acetoacetyl-CoA synthetase)
- ABCF3 (ATP binding cassette subfamily F member 3)
- ACTN1 (actinin alpha 1)
- AHNAK2 (AHNAK nucleoprotein 2)
- AKT2 (AKT serine/threonine kinase 2)
- ALG5 (ALG5 dolichyl-phosphate beta-glucosyltransferase)
- ARF4 (ARF GTPase 4)
- ARHGDIB (Rho GDP dissociation inhibitor beta)
- ARID1A (AT-rich interaction domain 1A)
- CDH13 (cadherin 13)
- CDH4 (cadherin 4)
- CHM (CHM Rab escort protein)
- CIAPIN1 (cytokine induced apoptosis inhibitor 1)
- COIL (coilin)
- COPG1 (coat protein complex I subunit gamma 1)
- CRYZ (crystallin zeta)
- CTAGE1 (cutaneous T cell lymphoma-associated antigen 1)
- CTAGE15 (CTAGE family member 15)
- CTAGE4 (CTAGE family member 4)
- CTAGE6 (CTAGE family member 6)
- CTAGE8 (CTAGE family member 8)
- CTAGE9 (CTAGE family member 9)
- CTCF (CCCTC-binding factor)
- DLAT (dihydrolipoamide S-acetyltransferase)
- DLST (dihydrolipoamide S-succinyltransferase)
- DNAJA1 (DnaJ heat shock protein family (Hsp40) member A1)
- DNAJA3 (DnaJ heat shock protein family (Hsp40) member A3)
- DPYSL3 (dihydropyrimidinase like 3)
- EDEM3 (ER degradation enhancing alpha-mannosidase like protein 3)
- EEF1A2 (eukaryotic translation elongation factor 1 alpha 2)
- EHD1 (EH domain containing 1)
- EIF4A1 (eukaryotic translation initiation factor 4A1)
- ELP2 (elongator acetyltransferase complex subunit 2)
- ERLIN2 (ER lipid raft associated 2)
- FADS2 (fatty acid desaturase 2)
- FBXL18 (F-box and leucine rich repeat protein 18)
- FDFT1 (farnesyl-diphosphate farnesyltransferase 1)
- G6PD (glucose-6-phosphate dehydrogenase)
- GHITM (growth hormone inducible transmembrane protein)
- GOLGA3 (golgin A3)
- GPC4 (glypican 4)
- GRPEL1 (GrpE like 1, mitochondrial)
- H1-4 (H1.4 linker histone, cluster member)
- HELZ (helicase with zinc finger)
- HMGA1 (high mobility group AT-hook 1)
- HMGA2 (high mobility group AT-hook 2)
- HMGN3 (high mobility group nucleosomal binding domain 3)
- HNRNPC (heterogeneous nuclear ribonucleoprotein C)
- HNRNPCL1 (heterogeneous nuclear ribonucleoprotein C like 1)
- HNRNPCL2 (heterogeneous nuclear ribonucleoprotein C like 2)
- HNRNPCL4 (heterogeneous nuclear ribonucleoprotein C like 4)
- HSPA4L (heat shock protein family A (Hsp70) member 4 like)
- IGF2R (insulin like growth factor 2 receptor)
- ILK (integrin linked kinase)
- IPO7 (importin 7)
- ITGA6 (integrin subunit alpha 6)
- ITGB1 (integrin subunit beta 1)
- ITPRID2 (ITPR interacting domain containing 2)
- KNOP1 (lysine rich nucleolar protein 1)
- KRAS (KRas proto-oncogene, GTPase)
- KTN1 (kinectin 1)
- LAMC1 (laminin subunit gamma 1)
- LGALS3 (galectin 3)
- LMAN1 (lectin, mannose binding 1)
- MACROH2A1 (macroH2A.1 histone)
- MIA2 (MIA SH3 domain ER export factor 2)
- MKI67 (marker of proliferation Ki-67)
- MMP1 (matrix metallopeptidase 1)
- MPRIP (myosin phosphatase Rho interacting protein)
- MTIF2 (mitochondrial translational initiation factor 2)
- NAGLU (N-acetyl-alpha-glucosaminidase)
- NCAPG (non-SMC condensin I complex subunit G)
- NCDN (neurochondrin)
- NCKIPSD (NCK interacting protein with SH3 domain)
- NDUFAF1 (NADH:ubiquinone oxidoreductase complex assembly factor 1)
- NDUFAF2 (NADH:ubiquinone oxidoreductase complex assembly factor 2)
- NEDD4L (NEDD4 like E3 ubiquitin protein ligase)
- NUMA1 (nuclear mitotic apparatus protein 1)
- NUP210 (nucleoporin 210)
- OGFOD1 (2-oxoglutarate and iron dependent oxygenase domain containing 1)
- OPA1 (OPA1 mitochondrial dynamin like GTPase)
- OTULIN (OTU deubiquitinase with linear linkage specificity)
- P4HA1 (prolyl 4-hydroxylase subunit alpha 1)
- PAIP1 (poly(A) binding protein interacting protein 1)
- PDS5B (PDS5 cohesin associated factor B)
- PLOD1 (procollagen-lysine,2-oxoglutarate 5-dioxygenase 1)
- PMS1 (PMS1 homolog 1, mismatch repair system component)
- PSIP1 (PC4 and SRSF1 interacting protein 1)
- PSPC1 (paraspeckle component 1)
- PTMA (prothymosin alpha)
- RB1 (RB transcriptional corepressor 1)
- RBM12 (RNA binding motif protein 12)
- RBM26 (RNA binding motif protein 26)
- RRM1 (ribonucleotide reductase catalytic subunit M1)
- RRM2 (ribonucleotide reductase regulatory subunit M2)
- S100A6 (S100 calcium binding protein A6)
- SAP18 (Sin3A associated protein 18)
- SCYL2 (SCY1 like pseudokinase 2)
- SDHAF4 (succinate dehydrogenase complex assembly factor 4)
- SERINC1 (serine incorporator 1)
- SGTA (small glutamine rich tetratricopeptide repeat co-chaperone alpha)
- SIGMAR1 (sigma receptor chaperone 1)
- SLC39A6 (solute carrier family 39 member 6)
- SLC4A7 (solute carrier family 4 member 7)
- SLTM (SAFB like transcription modulator)
- SPRY4 (sprouty RTK signaling antagonist 4)
- SRA1 (steroid receptor RNA activator 1)
- SRSF4 (serine and arginine rich splicing factor 4)
- STAT3 (signal transducer and activator of transcription 3)
- STOML2 (stomatin like 2)
- TARS1 (threonyl-tRNA synthetase 1)
- TFRC (transferrin receptor)
- TIMELESS (timeless circadian regulator)
- TIMM50 (translocase of inner mitochondrial membrane 50)
- TKT (transketolase)
- TMPO (thymopoietin)
- TOP1 (DNA topoisomerase I)
- TPD52L2 (TPD52 like 2)
- TRIP13 (thyroid hormone receptor interactor 13)
- TTF2 (transcription termination factor 2)
- TUBA1C (tubulin alpha 1c)
- TUFM (Tu translation elongation factor, mitochondrial)
- TWF1 (twinfilin actin binding protein 1)
- TYMP (thymidine phosphorylase)
- UBLCP1 (ubiquitin like domain containing CTD phosphatase 1)
- UNC45A (unc-45 myosin chaperone A)
- WDR5 (WD repeat domain 5)
- WDR6 (WD repeat domain 6)

Study: PMC9814437
